Organism: Mus musculus
Source: Gene Ontology annotations
Aspect: molecular function
Evidence codes: EXP inferred from experiment; IBA biological aspect of ancestor; IDA direct assay; IEA electronic annotation; IMP mutant phenotype; ISO sequence orthology; ISS sequence or structural similarity

Genes annotated directly (4):
- Ada: enables, EXP PMID:10720488; IMP (occurs in tongue) PMID:11591798; IMP (occurs in stomach proventricular region) PMID:11591798; IMP (occurs in thymus) PMID:11591798; 73 more
- Mapda: enables, IBA
- Lacc1 (laccase domain containing 1): enables, ISS; IBA; IEA; ISO
- Adarb1: enables, IDA PMID:33100268; IEA

Genes annotated directly: enables, IEA (5):
- Adarb2
- Adat1
- Adar
- Adad2
- Adad1

Further genes annotated to more specific terms (1):
- Adat2

GO term: adenosine deaminase activity
Catalysis of the reaction: adenosine + H2O = inosine + NH4+.
Identifier: GO:0004000
Synonyms: adenosine deaminase reaction
Parent terms: is a hydrolase activity, acting on carbon-nitrogen (but not peptide) bonds, in cyclic amidines; is a deaminase activity
Child terms with annotated genes: tRNA-specific adenosine deaminase activity (7)
